# resistance to chemicals: decreased (jervine)

Organism: Saccharomyces cerevisiae S288C
Source: Saccharomyces Genome Database phenotype annotations

Genes whose perturbation gives this phenotype (6):
- KEG1 (Keg1p): conditional, classical genetics, permissive temperature (25°C), increased sensitivity with an IC50 of 1.077 ± 0.292 μg/ml compared to 9.695 ± 0.171 μg/ml in wt cell PMID:35019680
- KRE6 (beta-glucan synthesis-associated protein KRE6): null, classical genetics, increased sensitivity with an IC50 of 0.222 ± 0.040 μg/ml compared to 9.695 ± 0.171 μg/ml in wt cell PMID:35019680
- ROT1 (Rot1p): conditional, classical genetics, permissive temperature (25°C), increased sensitivity with an IC50 of 0.182 ± 0.020 μg/ml compared to 9.695 ± 0.171 μg/ml in wt cell PMID:35019680
- KRE9 (Kre9p): conditional, classical genetics, permissive temperature (25°C), increased sensitivity with an IC50 of 0.116 ± 0.032 μg/ml compared to 9.695 ± 0.171 μg/ml in wt cell PMID:35019680
- BIG1 (Big1p): conditional, classical genetics, permissive temperature (25°C), increased sensitivity with an IC50 of 0.374 ± 0.020 μg/ml compared to 9.695 ± 0.171 μg/ml in wt cell PMID:35019680
- KRE5 (Kre5p): conditional, classical genetics, permissive temperature (25°C), increased sensitivity with an IC50 of 0.432 ± 0.045 μg/ml compared to 9.695 ± 0.171 μg/ml in wt cell PMID:35019680

Parent terms: is a resistance to chemicals: decreased
